Signature: Lymphoma_DaSylva07_genes
Species: Homo sapiens
Database: GeneSigDB
Description: Table 2. Comparison of M12 and DR3 gene expression Normalized microarray data showing genes that have the greatest change in expression.

a Avg EA R: Averaged ratio between DR3 and M12 gene expression  normalization based on the entire array.
b Std EA R: Standard deviation of the average ratios that were normalized over the entire array.
c Avg SA R: Averaged ratio between DR3 and M12 gene expression  normalization based on each subarray.
d Std SA R: Standard deviation of the averaged ratios that were normalized by subarray.
e Exp: Number of experiments used in the calculation of average ratios and standard deviations.
Tissue: Lymphoma
Study organism: Human
Platform: Custom cDNA Array
Source paper: PMID 16701898, Table21

Genes (5):
FN1 LOX TAP2 TMSB4XP6 ZFP36L1
